GO term: tumor necrosis factor-mediated signaling pathway
Species: Mus musculus
Database: Gene Ontology annotations
Description: The series of molecular signals initiated by tumor necrosis factor binding to its receptor on the surface of a cell, and ending with the regulation of a downstream cellular process, e.g. transcription.
Identifier: GO:0033209
Synonyms: tumor necrosis factor-mediated signalling pathway
Parent terms: is a cytokine-mediated signaling pathway; part of cellular response to tumor necrosis factor
Aspect: biological process
Evidence codes: IBA biological aspect of ancestor; IDA direct assay; IEA electronic annotation; IGI genetic interaction; IMP mutant phenotype; IPI physical interaction; ISO sequence orthology; ISS sequence or structural similarity; TAS traceable author statement

Genes annotated directly (38):
- Birc2 (baculoviral IAP repeat-containing 2): involved in, TAS PMID:30755793; IEA
- Card14 (caspase recruitment domain family, member 14): involved in, ISS; IEA; ISO
- Cdip1 (cell death inducing Trp53 target 1): acts upstream of or within, ISO
- Chuk (conserved helix-loop-helix ubiquitous kinase): involved in, TAS PMID:30755793; IBA; ISO
- Commd7 (COMM domain containing 7): involved in, IBA; IEA; ISO
- Eed (embryonic ectoderm development): involved in, ISO PMID:20080539
- Foxo3 (forkhead box O3): involved in, ISS; IEA; ISO
- Gusb (glucuronidase, beta): acts upstream of or within, ISS PMID:20018674
- Ikbkb (inhibitor of kappaB kinase beta): involved in, IMP PMID:15084260; TAS PMID:30755793; IBA; ISO
- Ikbkg (inhibitor of kappaB kinase gamma): involved in, TAS PMID:30755793
- Jak2 (Janus kinase 2): involved in, ISS; IEA; ISO
- Krt18 (keratin 18): acts upstream of or within, IGI with Krt8 PMID:10747083
- Krt8 (keratin 8): acts upstream of or within, IGI with Krt18 PMID:10747083; IMP PMID:10747083
- Mapk14 (mitogen-activated protein kinase 14): involved in, IDA PMID:15304486
- Nfkb1 (nuclear factor of kappa light polypeptide gene enhancer in B cells 1, p105): involved in, TAS PMID:30755793; IEA; ISO
- Nsmaf (neutral sphingomyelinase (N-SMase) activation associated factor): involved in, IMP (positively regulates ceramide metabolic process) PMID:14985352; IBA; ISO PMID:8808629
- Rack1 (receptor for activated C kinase 1): involved in, ISO PMID:12391233
- Rbck1 (RanBP-type and C3HC4-type zinc finger containing 1): involved in, TAS PMID:30755793
- Rela (Rela proto-oncogene, NFKB subunit): involved in, TAS PMID:30755793; IEA; ISO
- Ripk1 (receptor (TNFRSF)-interacting serine-threonine kinase 1): involved in, TAS PMID:30755793
- Rnf31 (ring finger protein 31): involved in, TAS PMID:30755793
- Sharpin (SHANK-associated RH domain interacting protein): involved in, TAS PMID:30755793
- Tifa (TRAF-interacting protein with forkhead-associated domain): involved in, IPI with Traf2 PMID:11798190
- Tmc8 (transmembrane channel-like gene family 8): acts upstream of or within, ISO
- Tmsb4x (thymosin, beta 4, X chromosome): acts upstream of or within positive effect, ISO
- Tnf (tumor necrosis factor): acts upstream of or within, IDA PMID:3898078; ISO | involved in, IDA (positively regulates ceramide metabolic process) PMID:10411298; IDA (positively regulates ceramide metabolic process) PMID:14985352; TAS PMID:30755793; IBA; 2 more
- Tnfrsf11a (tumor necrosis factor receptor superfamily, member 11a, NFKB activator): involved in, IMP PMID:19940926; IBA; IEA; ISO
- Tnfrsf1a (tumor necrosis factor receptor superfamily, member 1a): acts upstream of or within, ISO | involved in, IGI with UniProtKB:P01375 (positively regulates ceramide metabolic process) PMID:14985352; IMP PMID:17884256; TAS PMID:30755793; IEA; 1 more
- Tnfsf11 (tumor necrosis factor (ligand) superfamily, member 11): acts upstream of or within, IDA PMID:17442941; IDA PMID:18269914; IDA PMID:22437732 | involved in, IGI with Tnfrsf11a PMID:19940926; IEA; ISO
- Tnfsf13b (tumor necrosis factor (ligand) superfamily, member 13b): involved in, IGI with Traf3ip2 PMID:18624351
- Tnfsf18 (tumor necrosis factor (ligand) superfamily, member 18): involved in, IMP PMID:14521928; IEA; IBA
- Tradd (TNFRSF1A-associated via death domain): acts upstream of or within, ISO | involved in, TAS PMID:30755793; IEA; ISO
- Traf1 (TNF receptor-associated factor 1): involved in, IBA
- Traf2 (TNF receptor-associated factor 2): involved in, TAS PMID:30755793; IDA PMID:8710854; IEA; ISS; 2 more
- Traf3 (TNF receptor-associated factor 3): involved in, IMP PMID:17015635; IEA; ISS; ISO
- Traf3ip2 (TRAF3 interacting protein 2): involved in, IGI with Tnfsf13b PMID:18624351
- Txndc17 (thioredoxin domain containing 17): involved in, IBA; IEA; ISO
- Umod (uromodulin): acts upstream of or within, IMP PMID:28990932

Genes annotated directly: involved in, ISO (5):
Lims1, Plvap, Actn4, Nr2c2, Stat1

Genes annotated directly: involved in, IEA (8):
- Eda2r (ectodysplasin A2 receptor)
- Tnfrsf13c (tumor necrosis factor receptor superfamily, member 13c)
- Cd70 (CD70 antigen)
- Fas (Fas cell surface death receptor)
- Tnfrsf18 (tumor necrosis factor receptor superfamily, member 18)
- Tnfrsf4 (tumor necrosis factor receptor superfamily, member 4)
- Tnfrsf17 (tumor necrosis factor receptor superfamily, member 17)
- Tnfrsf1b (tumor necrosis factor receptor superfamily, member 1b)

Genes annotated directly: involved in, IEA; ISO (11):
Aim2 Dab2ip Ilk Nfkbia Ptk2b Pycard Rraga St18 Traf5 Traf6 Trp53
